rod like larval lethal WBPhenotype:0000411
Caenorhabditis elegans, WormEnrichr library Phenotypes WormBase 2018

Set type: genes associated with a phenotype

Genes (13):
mpk-1, lpr-1, lin-45, ksr-2, mls-2, let-60, egg-6, lin-3, mek-2, vha-5, bus-19, sem-5, let-23
